Transcription factor: NR3C1 (nuclear receptor subfamily 3 group C member 1) (part 8 of 10)
Species: Homo sapiens
Database: UniBind robust binding sites
Method: ChIP-seq peaks with a well-placed motif match, within 1000 bases of a transcription start site; from most of the collection's experiments

Genes with a site, most supported first, continued:
SLC10A3, BRCC3, VBP1, SPRY3, TMLHE, VAMP7, KDM5D, KDM5D-DT, LINC01409, ENSG00000291215, FAM87B, ENSG00000290784, SAMD11, PERM1, LINC01342, SDF4, B3GALT6, DVL1, MXRA8, VWA1, FNDC10, ENSG00000286989, ENSG00000269896, MORN1, RER1,
AL139246.4, ENSG00000225931, MEGF6, TP73, GFOD3P, CEP104, DFFB, Z98259.3, ENSG00000226944, AL031848.1, THAP3, ENSG00000270330, ENSG00000238290, RNU6-304P, ENSG00000289914, SLC25A33, PIK3CD-AS1, PIK3CD-AS2, RBP7, UBE4B, MTOR, DRAXIN, CLCN6, RNU5E-1, AL021155.5,
PLOD1, MFN2, AL096840.2, TNFRSF8, ENSG00000226166, LRRC38, LOC107984918, ENSG00000215909, TMEM51, TMEM51-AS1, DNAJC16, FBLIM1, ENSG00000224321, SPEN-AS1, ZBTB17, ARHGEF19, ENSG00000291077, AL137798.1, RNU1-5P, LINC02783, AL590644.1, IFFO2, AKR7L, PLA2G5, PLA2G2F,
VWA5B1, FAM43B, ECE1-AS1, ALPL, RAP1GAP, ZBTB40, EPHA8, C1QC, RNU6-514P, ID3, ENSG00000229239, FUCA1, SRSF10, STPG1, NIPAL3, RCAN3AS, SRRM1, AL445648.1, SYF2, AL031432.4, LDLRAP1, MAN1C1, STMN1, MIR3917, ZNF593,
C1orf232, CATSPER4, ZPLD2P, SH3BGRL3, NUDC, KDF1, ENSG00000224311, GPR3, AHDC1, FGR, ENSG00000235912, THEMIS2, RN7SL559P, ENSG00000214812, SNHG12, SNORA16A, GMEB1, OPRD1, AL009181.1, NKAIN1, TINAGL1, PEF1, ENSG00000235790, AC114488.3, EIF3I,
MTMR9LP, AL109945.1, ENSG00000254553, ZBTB8B, AC114489.1, RNF19B, AL513327.1, A3GALT2, AL121988.1, DLGAP3, GPR199P, SFPQ, AGO4, STK40, ZC3H12A, LITATS1, SNIP1, RSPO1, CDCA8, EPHA10, MTF1, ENSG00000230955, HSPA5P1, AL354702.2, MYCBP,
AKIRIN1, AL035404.2, HEYL, ENSG00000229213, TRIT1, MYCL, MFSD2A, RLF, ZNF684, SLFNL1, ENSG00000204060, HIVEP3, ENSG00000227538, RIMKLA, AC098484.2, ENSG00000237090, C1orf210, HYI, HYI-AS1, ARTN, ATP6V0B, ENSG00000285649, MIR5584, SNORD38A, SNORD38B,
ZSWIM5, TESK2, ENSG00000288208, TMEM69, MKNK1, MOB3C, CYP4Z2P, CYP4Z1, ENSG00000225506, ENSG00000290081, TAL1, ELAVL4, ENSG00000237130, ENSG00000290102, MIR4421, MIR6500, LINC01562, ENSG00000230604, TXNDC12, RPS13P2, ENSG00000264834, CPT2, ENSG00000226938, DIO1, MRPL37,
CYB5R5, SSBP3, LINC02784, TTC22, MYSM1, ENSG00000228121, MIR4711, HOOK1, LOC101926964, ENSG00000223920, L1TD1, ENSG00000270549, FOXD3, FOXD3-AS1, MIR6068, ENSG00000116652, ROR1, RAVER2, ENSG00000224570, RN7SL854P, SGIP1, MIR1262, COX6B1P7, DEPDC1, AL035412.1,
LINC01758, AL513285.1, PTGER3, ZRANB2, NEGR1, AL513166.1, TNNI3K, SLC44A5, RNU6-161P, MIR7156, RPL17P6, ENSG00000233099, ENSG00000213560, ENSG00000233333, LINC01781, RPL10AP4, AL157944.1, LOC124904808, CTBS, ENSG00000284882, CCN1, ODF2L, CLCA4, SH3GLB1, CLCA4-AS1,
ENSG00000270507, PKN2, GBP4, AC099063.4, ENSG00000271949, ENSG00000229201, ENSG00000225446, LINC02609, HFM1, CDC7, EPHX4, ENSG00000289483, ENSG00000223896, ENSG00000229052, GCLM, CHCHD2P5, F3, ENSG00000288736, ENSG00000232857, SLC44A3, ENSG00000235501, ALG14, DPYD-AS2, SNX7, ENSG00000280040,
ENSG00000227034, LOC124904580, ENSG00000241073, ENSG00000226952, AC104457.2, AC093157.2, DPH5, DPH5-DT, LOC101928334, LINC01709, COL11A1, RNPC3, RNPC3-DT, SEPTIN2P1, ENSG00000289612, MIR7852, AL359258.2, GPSM2, WDR47, PSRC1, MYBPHL, SYPL2, AMIGO1, GNAT2, AL160006.1,
LINC01397, SLC6A17, KCNC4, KCNC4-DT, KCNA2, ENSG00000232791, CD53, KCND3, LINC01750, LOC124904812, PPM1J, AL390242.1, RPS15P1, BCL2L15, MRPL57P1, BCAS2, MIR548AC, IGSF3, LINC02868, PTGFRN, CD101, TRIM45, MAN1A2, ENSG00000279513, HSD3B2,
LOC124904631, FCGR1BP, RNVU1-23, NBPF15, RNVU1-28, LIX1L, POLR3GL, ANKRD34A, FMO5, LINC00624, LOC128071544, AC241644.3, PDE4DIP, NBPF9, ENSG00000274265, ENSG00000289614, ENSG00000206828, LINC00869, H3C13, PLEKHO1, FALEC, RN7SL473P, RN7SL600P, MCL1, LOC107985203,
RNU6-1042P, HORMAD1, CTSK, RNU6-1309P, CTXND2, RNU6-884P, MLLT11, PIP5K1A, PSMD4, PI4KB, AL391069.3, RFX5-AS1, FLG-AS1, ENSG00000237008, S100A5, MIR6737, AL358472.4, ENSG00000231837, NUP210L, RNU6-121P, IL6R, AL592078.1, CKS1B, MIR4258, MIR92B,
GBA1LP, ENSG00000223503, AL353807.2, GON4L, RXFP4, SEMA4A, BGLAP, PAQR6, GLMP, ENSG00000288835, NAXE, NES, AL590666.4, INSRR, ETV3L, ENSG00000286151, FCRL4, KIRREL1, ENSG00000226520, OR6P1, CADM3, SLAMF9, PIGM, RPSAP18, COPA,
NCSTN, SLAMF6, AL121985.1, ENSG00000274562, ITLN1, USF1, ENSG00000289121, PCP4L1, AL831711.1, FCGR2A, FCGR3A, FCGR3B, FCRLA, LOC100422526, ENSG00000254706, UHMK1, RGS4, ENSG00000225719, RPL21P27, AL451074.5, LOC100420658, ENSG00000203307, DUTP6, RPS17P6, ENSG00000272205,
AL136984.1, RCSD1, AL031733.2, Z99943.1, ENSG00000250762, ANKRD36BP1, ENSG00000227722, LINC00970, CCDC181, MROH9, ENSG00000233328, AL137157.1, SLC9C2, ENSG00000270084, MRPS14, TNN, ENSG00000260990, RPL13P7, RNU2-12P, ASTN1, BRINP2, AL137796.1, AL160286.3, TOR1AIP2, CEP350,
QSOX1, ENSG00000225857, ENSG00000232096, ENSG00000227181, RNA5SP71, SHCBP1L, ENSG00000226570, ENSG00000289732, ENSG00000289099, COLGALT2, ENSG00000150732, KCNT2, ASPM, ENSG00000237861, ENSG00000233040, PTPRC, ENSG00000229989, AC097065.2, ZNF281, AC104461.1, GPR25, TNNT2, TNNI1, LOC124904582, TIMM17A,
GPR37L1, LGR6, LOC100420423, LOC124900426, ENSG00000228288, AC098934.4, ENSG00000214796, CYB5R1, ENSG00000234775, CHIT1, ENSG00000288925, BTG2, BTG2-DT, FMOD, PRELP, ENSG00000236035, ENSG00000237379, PLEKHA6, MDM4, LOC124900453, NFASC, AC096675.1, RNU2-19P, PM20D1, LOC124900428,
MAPKAPK2, FCAMR, CR2, CR1L, CD46P1, ENSG00000234219, ENSG00000203709, ENSG00000284237, ENSG00000226843, KCNH1, ENSG00000234233, LPGAT1, LPGAT1-AS1, AL360091.3, AL360091.1, NSL1, TATDN3, RPS6KC1, ENSG00000283518, KRT18P12, ENSG00000224584, GPATCH2, SPATA17, TGFB2-OT1, LYPLAL1,
LYPLAL1-DT, EPRS1, XRCC6P3, HLX, HLX-AS1, ENSG00000289142, ENSG00000228437, LINC02257, HHIPL2, TAF1A, TAF1A-AS1, LOC105372984, DISP1, LOC124904522, SUSD4, CCDC185, ENSG00000227002, FBXO28, NVL, WDR26, CNIH3, CNIH3-AS2, ENSG00000229400, ENSG00000289962, PYCR2,
ENSG00000255835, LEFTY2, LINC01703, MIXL1, ENSG00000275406, ENSG00000228548, COQ8A, NUCKS1P1, ENSG00000237193, PRSS38, WNT3A, C1orf35, ENSG00000280157, AL136379.1, AL353593.3, LOC101927401, TRIM17, H3-4, RPL23AP15, ENSG00000215811, LOC124900442, URB2, GALNT2, LOC124904542, RPS24P4,
ENSG00000223982, AL353052.1, LINC01745, LINC01744, AL360006.1, TARBP1, AL161640.3, ENSG00000228044, AL160408.5, RPS21P1, GNG4, HEATR1, ACTN2, LINC01139, AL359551.1, AC093426.2, CHRM3, CHRM3-AS1, AL356361.2, LOC100506929, THAP12P8, ENSG00000215802, RPL36P6, EXO1, ENSG00000288723,
MAP1LC3C, PLD5, ENSG00000227728, LOC100131465, ENSG00000227671, ENSG00000290683, ENSG00000235818, ZNF496, ZNF496-DT, ENSG00000289728, OR2AJ1, ENSG00000271701, ZNF672, ADARB2-AS1, ENSG00000234556, AL731533.1, PFKP-DT, PITRM1-AS1, AC022535.3, ENSG00000291045, CALML5, LOC105376381, PRKCQ, PRKCQ-AS1, ENSG00000285988,
ENSG00000289239, ENSG00000271251, AL583859.1, ENSG00000228027, ENSG00000230322, USP6NL, USP6NL-AS1, MIR4480, OPTN, ENSG00000289266, AL355870.1, RPSAP7, ACBD7, RPP38, RPP38-DT, ITGA8, C1QL3, AL353576.1, AC067747.1, TRDMT1, ENSG00000234961, MRC1, AC069023.1, AIFM1P1, MALRD1-AS1,
NEBL, ENSG00000231920, LINC02643, MLLT10, ENSG00000279631, PIP4K2A, MSRB2, ENSG00000286924, C10orf67, C10orf67-AS1, OTUD1, AL512603.2, GPR158, RN7SKP220, APBB1IP, FAM238C, ANKRD26, LRRC37A6P, ENSG00000290843, ENSG00000215409, AL355501.1, LOC124902596, ENSG00000254635, RNU6-1067P, BAMBI,
RNU6-270P, LINC00837, DNM1P17, CCND3P1, RNA5SP309, ENSG00000226412, ELOBP4, RPL37P18, AL392046.1, CCNY, ENSG00000271335, AL603824.1, GJD4, GJD4-AS1, AL590730.1, LOC124900298, AL132657.1, RNU6-795P, ENSG00000224761, ENSG00000290887, ENSG00000290535, SEPTIN7P9, LINC01518, LINC01264, ENSG00000285712,
SNORD3J, ENSG00000237590, AL137026.3, CXCL12, ENSG00000278531, ALOX5, WASHC2C, ENSG00000290460, ENSG00000289636, LINC00842, ENSG00000231187, BMS1P1, AC074325.1, ENSG00000279822, AC068898.2, TMEM273, C10orf71, DRGX, HMGB1P50, OGDHL, WASHC2A, WASHC2EP, SGMS1, AL117341.1, ENSG00000226200,
AC069079.1, THAP12P3, RNA5SP318, CISD1, UBE2D1, BICC1, RHOBTB1, LOC107984236, LINC00845, TMEM26-AS1, EGR2, ENSG00000228065, LRRTM3, ENSG00000289325, SIRT1, ENSG00000233590, RUFY2, DNA2, ACTBP14, LOC101928994, AL596223.2, TSPAN15, FAM241B, ENSG00000232142, NPFFR1,
NODAL, TBATA, ENSG00000231366, PCBD1, UNC5B, ENSG00000279406, MCU, MIR4676, ENSG00000215086, NUDT13, ENSG00000237139, MYOZ1, AC022400.2, AC018511.5, DUSP29, DUSP13B, SAMD8, COMTD1, ENSG00000233313, AC010997.2, AL589863.2, ENSG00000225652, KCNMA1, AL391421.1, DLG5,
ENSG00000233871, GNAI2P2, AL356753.1, AL133481.1, AL133481.3, SFTPD, ENSG00000235924, ENSG00000227515, ANXA11, DYDC2, DYDC1, ENSG00000233703, AL096706.1, ENSG00000225928, ENSG00000280134, AL844892.2, RNU1-19P, ADIRF, RNLS, LIPF, LIPK, LOC124902477, AL391704.1, RPP30, BTAF1,
ENSG00000232709, HHEX, ENSG00000285846, FFAR4, FRA10AC1, AL157396.1, ENSG00000234724, RNU6-657P, PLCE1-AS1, ENTPD1, CCNJ, BLNK, MIR607, SLIT1, MORN4, SFRP5, CNNM1, ABCC2, CPN1, CWF19L1, SLF2, AL138762.1, SEMA4G, LZTS2, LBX1,
RNU2-43P, POLL, DPCD, KCNIP2, SLC68A1, SUFU, ARL3, SFXN2, INA, PCGF6, TAF5, NEURL1, COL17A1, SORCS3-AS1, SORCS1, DUSP5, RN7SKP288, MIR4680, AL158163.1, ACSL5, AL158212.5, RNU7-165P, AFAP1L2, ENSG00000229668, ENSG00000228169,
LOC101927692, ENSG00000227096, RNU6-1090P, VAX1, AL139407.1, CACUL1, BAG3, MIR4682, FGFR2, MIR3941, DMBT1, ENSG00000286114, IKZF5, ACADSB, GPR26, LHPP, ZRANB1, PTPRE, MKI67, ENSG00000289087, AL139123.1, FP565171.1, PPP2R2D, AL162274.1, STK32C,
LINC02870, ENSG00000226900, FUOM, CYP2E1, AC136475.3, ENSG00000288681, IFITM1, AC136475.5, HRAS, CDHR5, AP006621.1, AP006623.1, KRTAP5-5, AC068580.5, ENSG00000230834, ENSG00000230980, LSP1, ENSG00000229671, MIR483, ASCL2, CD81-AS1, ENSG00000276015, KCNQ1OT1, KCNQ1DN, PHLDA2,
SNORA54, AC109309.1, XNDC1CP, RPS29P20, OR52B3P, TRIM68, OR51H1, OR52J3, ENSG00000221031, ENSG00000285498, HBE1, OR52V1P, OR52B6, TRIM6, TRIM6-TRIM34, OR52N3P, OR52W1, LOC101927825, APBB1, HPX, ZNF215, AC087280.2, ZNF214, NLRP14, SYT9,
CYB5R2, LMO1, DENND5A, IPO7, ZNF143, ZNF143-AS1, LOC124902827, SWAP70, SBF2-AS1, AC011092.3, ADM, ENSG00000254957, TEAD1-AS1, RASSF10, ENSG00000254670, ENSG00000255401, ENSG00000254791, RNA5SP331, PDE3B, CALCB, INSC, PLEKHA7, RPS13, USH1C, ENSG00000255138,
AC090099.1, ENSG00000212789, LDHC, LDHAL6A, PTPN5, MRGPRX10P, MRGPRX2, CSRP3, ENSG00000279266, ENSG00000171714, GAS2, SVIP, AC006299.1, AC100768.1, ENSG00000254819, LGR4, LGR4-AS1, ENSG00000177447, METTL15, ENSG00000271332, LINC02758, RPL7AP58, ENSG00000285283, LOC124902847, AL078612.1,
WT1-AS, DEPDC7, KIAA1549L, AL049629.1, LMO2, AC132216.1, ENSG00000220204, APIP, ENSG00000289526, ENSG00000215380, FJX1, AL138812.1, TRIM44, MIR3973, ENSG00000254562, LRRC4C, ENSG00000255109, ENSG00000254725, ENSG00000271028, TTC17, AC087276.2, AC068205.2, ALX4, PRDM11, CHST1,
LARGE2, AC116021.1, ENSG00000289990, CREB3L1, LRP4, MIR6745, PACSIN3, MIR4487, PTPMT1, NUP160, ENSG00000254780, OR4S1, FOLH1, ENSG00000255550, OR4C49P, PHKG1P3, OR4C6, OR10AG1, ENSG00000214880, OR8H1, ENSG00000274150, SSRP1, SERPING1, YPEL4, ZDHHC5,
SELENOH, ENSG00000254732, ENSG00000254601, RNU6-899P, OR9Q2, OR10Q1, AP003557.2, GLYATL2, AP002358.1, LINC02739, OR10Y1P, OR10V2P, ENSG00000270929, MS4A4A, MS4A1, MS4A13, CCDC86-AS1, ENSG00000279549, VPS37C, SAXO4, AP003559.1, LOC101927495, FADS2, FADS1, MIR1908,
RAB3IL1, FTH1, ENSG00000279491, LINC02733, ENSG00000254454, TAF6L, AP001160.2, CHRM1, ENSG00000285388, PLAAT5, LGALS12, PLAAT4, PLAAT3, RTN3, SPINDOC, RNU6-1306P, OTUB1, FERMT3, DNAJC4, FKBP2, LOC114841035, BAD, AP003774.1, LINC02724, AP005273.1,
PYGM, MIR194-2HG, ATG2A, GPHA2, MAJIN, BATF2, NAALADL1, ENSG00000278952, ENSG00000255200, TIGD3, ENSG00000289231, FRMD8, ENSG00000277599, FAM89B, PCNX3, MIR4489, RN7SL309P, ENSG00000214659, AP001266.2, SNX32, MUS81, CCDC85B, SART1, BANF1, EIF1AD,
CST6, AP006287.2, CD248, BRD9P1, NPAS4, RBM4B, ANKRD13D, POLD4, AP003419.2, PPP1CA, CDK2AP2, ENSG00000289343, AP003385.3, ENSG00000231793, ENSG00000254610, ENSG00000290995, NDUFA3P2, AP003096.1, GAL, CPT1A, MRGPRF, MRGPRF-AS1, TPCN2, MYEOV, CCND1,
FGF19, AP003555.2, ENSG00000255539, MIR3664, SHANK2, DHCR7-DT, DEFB130C, NUMA1, LRRC51, LRTOMT, ENSG00000256633, MIR4692, RPL15P16, P2RY2, LOC124902709, RELT, ENSG00000199975, DNAJB13, LOC100421622, RNA5SP343, RN7SKP297, ENSG00000279353, NEU3, MIR326, SNORD15A,
SNORD15B, KLHL35, AP002815.1, ENSG00000255326, MAP6, AP003031.1, AP002340.1, THAP12, GVQW3, EMSY-DT, LINC02757, AP003119.1, OMP, MYO7A, GDPD4, LINC02728, TENM4, FAM181B, DDIAS, ENSG00000255010, ANKRD42, ANKRD42-DT, LOC124902727, ENSG00000276179, RNU6-560P,
ENSG00000254699, LOC100289518, ME3, LOC101929104, GRM5, ENSG00000261645, LINC02746, ENSG00000290774, DEUP1, SRP14P2, ENSG00000278953, ENSG00000255515, CEP295, HPRT1P3, ENSG00000280167, ENSG00000288789, PIWIL4-AS1, ENSG00000213368, MIR3920, TRPC6, AP000942.2, MMP3, ENSG00000204403, CASP5, MSANTD4,
ALKBH8, SLN, SLC35F2, DDX10, AP003123.1, ENSG00000270423, ENSG00000255210, ENSG00000255149, ENSG00000270202, LINC02550, POU2AF3, ENSG00000255093, BTG4, MIR34B, MIR34C, PPP2R1B, TIMM8B, SDHD, ENSG00000255292, TEX12, ENSG00000254638, ENSG00000214264, ENSG00000213234, RNU6-44P, RNU7-187P,
ENSG00000255710, LOC101928940, CADM1, LINC02703, LINC02702, APOA5, APOC3, CEP164, AP000892.1, AP000757.2, FXYD2, FXYD6, FXYD6-FXYD2, JAML, CD3E, TREH, AP002954.2, DDX6, AP004609.3, AP004609.1, RPS25, TRAPPC4, ENSG00000283704, C2CD2L, NLRX1,
NHERF4, DRC12, CBL, C1QTNF5, OAF, POU2F3-AS1, TLCD5, SORL1-AS1, MIR125B1, UBASH3B, AP001970.1, CLMP, OR10D3, OR8G2P, OR8G5, SLC5A4P1, AP001804.1, OR8B10P, LOC100421985, AP000866.6, LOC403312, TIRAP, KIRREL3-AS3, ETS1-AS1, ENSG00000255369,
ENSG00000240121, ENSG00000289223, ST14, ADAMTS15, ENSG00000236616, MIR8052, AP002856.2, NTM, AP003025.2, GLB1L2, LINC02714, RNU7-103P, RNU4ATAC16P, FBXL14, ENSG00000287698, CACNA2D4, AC005342.2, ENSG00000246627, ENSG00000256902, ENSG00000243507, RNU6-174P, PARP11-AS1, LOC390282, TAPBPL, CD27-AS1,
SCARNA11, ING4, AC125494.1, PIANP, GNB3, U47924.3, PTPN6, MIR200CHG, CLSTN3, RBP5, AC018653.3, LOC100419928, CD163L1, ENSG00000235868, NIFKP3, CLEC4C, FOXJ2, NECAP1, ENSG00000279865, CLEC4A, FAM86FP, AC092745.5, RNU6-275P, ENSG00000256004, RIMKLB,
RPSAP51, ENSG00000256937, A2MP1, KLRB1, GOT2P3, CLEC12A, KLRC1, EIF2S3B, LINC02446, MAGOHB, YBX3, IQSEC3P2, LINC01252, BCL2L14, RPL19P17, CDKN1B, AC008115.1, RPL37AP9, HEBP1, HTR7P1, AC023790.2, AC007527.2, LOC105369668, RNU6-491P, RN7SKP134,
PTPRO, AC073651.1, STRAP, AC092110.1, ENSG00000255960, ETNK1, ETNK1-DT, LINC02955, AC084819.1, AC087239.1, ENSG00000289928, AC019209.2, AC092747.1, BMAL2, SMCO2, PTHLH, AC012150.2, AC009318.4, OVCH1, CAPRIN2, TSPAN11, ENSG00000276058, ENSG00000256987, RESF1, AC087588.2,
ENSG00000244743, SLC2A13, MUC19, LOC105369736, AC006197.2, MIR7851, AC012038.2, ADAMTS20, TMEM117, NELL2, DBX2, ENSG00000257319, KNOP1P2, SLC38A2-AS1, SLC38A4, PCED1B, RPAP3, ENSG00000257433, ENSG00000280054, AC004241.4, TMEM106C, ENSG00000279840, RNU6-1203P, SENP1, CCDC184,
H1-7, ENSG00000257763, OR8T1P, LYLDT1, KANSL2, CCNT1, RND1, RNU6-600P, DRC2, RPL32P27, ARF3, ENSG00000272822, WNT10B, DDN-AS1, DDN, TUBA1C, TROAP, DNAJC22, FMNL3, AC074032.1, CERS5, AC008147.1, MIR1293, TMPRSS12, BIN2,
SLC4A8-AS1, ENSG00000258253, KRT3, TNS2-AS1, MIR6757, SOAT2, LOC122455340, SLC61A1, SP1, PCBP2, MAP3K12, TARBP2, AC023509.3, HOXC10, ENSG00000273049, HOXC6, SCAT2, MIR148B, GTSF1, PDE1B, LACRT, MUCL1, TESPA1, OR9K2, OR10U1P,
PYM1, DGKA, AC034102.6, NABP2, ENSG00000274823, GLS2, ENSG00000285528, ENSG00000258679, RDH16, AC026120.3, SHMT2, INHBE, MIR6758, KIF5A, PIP4K2C, B4GALNT1, AGAP2, CYP27B1, AC025165.5, AC025165.4, MIR26A2, LINC02403, LRIG3, LRIG3-DT, AC087883.2,
ENSG00000251822, PGBD3P1, MIRLET7I, LINC01465, AVPR1A, ENSG00000279444, DPY19L2, AC135279.4, AC025262.4, RPSAP52, MRPL40P1, LINC02420, DYRK2, IFNG-AS1, ENSG00000256708, IL26, ENSG00000256917, ENSG00000257289, ENSG00000257336, ENSG00000257818, RPS26P45, FRS2, ENSG00000257139, CNOT2, PRANCR,
PTPRB, ENSG00000257302, LGR5, AC090116.1, FAABTP, RAB21, ENSG00000257364, LOC100130268, AC078820.2, PHLDA1-AS1, ENSG00000257956, LRRIQ1, TSPAN19, LOC101059974, ENSG00000289384, ENSG00000139323, POC1B-GALNT4, CCER1, ENSG00000258224, AC123512.1, LINC02391, CLLU1, ENSG00000266923, NUDT4, ENSG00000257252,
MRPL42, RN7SKP263, ENSG00000257360, TMCC3, NDUFA12, ENSG00000289476, AC007656.4, ENSG00000257489, SLC17A8, ANO4, SLC5A8, RNU6-172P, LINC00485, PAH, ENSG00000257415, LINC02401, ENSG00000257193, RPL18AP3, CHST11, ENSG00000289557, AC089985.1, NOPCHAP1, NUAK1, ENSG00000257611, CKAP4,
RNU7-94P, AC079385.2, AC007695.1, TMEM263-DT, AC126177.3, WSCD2, LOC196469, MIR4496, RNU7-169P, SVOP, ENSG00000279630, ENSG00000256262, MYO1H, AC007834.1, TCHP, AC007546.1, ANAPC7, ARPC3, RN7SL387P, CCDC63, ENSG00000257767, NAA25, PTPN11, SLC8B1, SDSL,
LINC01234, RBM19, LOC124903026, ENSG00000257407, MIR4472-2, ENSG00000290033, HRK, TESC, ENSG00000258285, AC131159.2, PEBP1, ENSG00000213144, BICDL1, RAB35, RAB35-AS1, GCN1, ENSG00000123009, DYNLL1, POP5, CABP1, AC069234.2, UNC119B, AC069234.1, SPPL3, ENSG00000286493,
OASL, OASL2P, AC069209.1, KDM2B, ORAI1, MORN3, RHOF, AC084018.2, HPD, LRRC43, LOC128125816, CLIP1, HCAR3, PITPNM2, AC068790.2, AC068790.5, ENSG00000280354, ENSG00000257021, ENSG00000249345, AC079949.2, AC068787.4, AC068787.2, ENSG00000280196, AC055717.1, ENSG00000280200,
ENSG00000279993, AC073578.2, SFSWAP, GALNT9, ENSG00000279704, ENSG00000279023, MIR6763, P2RX2, ENSG00000255807, LINC00442, ENSG00000290620, AL356259.1, ENSG00000237164, ZMYM2, GJB2, IFT88, LOC105370103, ENSG00000279135, RPSAP54, ENSG00000233851, MIPEPP3, LOC101928764, ENSG00000289860, ENSG00000230535, LINC00327,
ENSG00000289332, ENSG00000196593, SPATA13-AS1, ATP12A, LINC01053, LINC00415, WASF3, AL159978.1, GPR12, ENSG00000223782, USP12, ENSG00000230641, RASL11A, GSX1, LINC00543, URAD, RN7SL272P, POM121L13P, ENSG00000277227, AL354674.1, KATNAL1, AL161893.1, AL353648.1, ENSG00000237879, B3GLCT,
ENSG00000277319, ENSG00000289617, ENSG00000237637, BRCA2, ATP8A2P2, ENSG00000226968, KL, AL139383.1, MAB21L1, SERTM1, RFXAP, PRDX3P3, FREM2, COG6, RNY4P14, FOXO1, WBP4, MIR3168, TNFSF11, ENSG00000271216, ENSG00000238189, ENSG00000233821, ENOX1, AL162713.2, AL162713.1,
AL512506.1, ENSG00000280060, ENSG00000226519, MIR8079, AL589745.2, ENSG00000237361, LOC105370185, NUFIP1, GPALPP1, SLC25A30, ENSG00000251015, RUBCNL, LPAR6, ENSG00000233456, MLNR, SETDB2, ENSG00000176882, ARL11, EBPL, AL158195.1, WDFY2, TMEM272, ENSG00000285444, CTAGE3P, CKAP2,
CKAP2-DT, MIR759, ENSG00000225510, LINC00434, MIR548X2, ENSG00000280580, ENSG00000202433, RPL21P109, ENSG00000279754, LINC00393, UCHL3, ENSG00000178734, ENSG00000224933, FBXL3, MYCBP2-AS1, MYCBP2, LOC127898562, LOC124903185, MIR3665, RN7SL810P, OBI1-AS1, LOC780529, POU4F1, NDFIP2, NDFIP2-AS1,
ENSG00000281721, AL158064.1, SLITRK5, AL445647.1, ENSG00000225530, ENSG00000234384, GPC5, SOX21, SOX21-AS1, RNY4P27, OXGR1, MBNL2, FARP1, STK24, ENSG00000224418, RNU6-83P, UBAC2, UBAC2-AS1, HMGB3P4, ENSG00000203441, AL139035.2, CLYBL, ZIC5, AL355338.1, ENSG00000234354,
TPP2, METTL21C, AL137246.1, SLC10A2, DAOA, AL138689.2, NALF1, AL359436.1, AL136964.1, AL138694.1, LINC00396, PARP1P1, ENSG00000290808, ENSG00000225760, AL359649.1, LINC00354, ENSG00000235280, F10-AS2, GRTP1, SLC9D1, ATP4B, BX072579.2, ENSG00000257558, ENSG00000257635, OR4K3,
ENSG00000258541, LOC100421751, RNA5SP380, TEP1, ENSG00000259144, RNASE2, RNASE13, RNASE7, AL161668.1, HNRNPC, SALL2, ENSG00000256350, TRAV5, RPL4P1, TRAV8-3, ENSG00000256379, TRAV14DV4, TRAV16, TRAV18, TRAV22, TRAV25, TRAV26-2, TRAV41, TRAJ54, TRAJ53,
TRAJ55, TRAJ8, TRAC, MMP14, C14orf93, PSMB5, LOC105370705, RNF212B, ENSG00000270433, PPP1R3E, MIR208A, ZFHX2, DHRS4L1, CPNE6, PSME1, LTB4R2, NYNRIN, KHNYN, LINC01551, LINC02282, PRKD1, ENSG00000287142, ENSG00000240513, COCH, DTD2,
ENSG00000203546, NUBPL, ENSG00000257155, AL161665.2, EAPP, ENSG00000279423, SNX6, DPRXP3, RPL9P3, AL133163.2, INSM2, RALGAPA1, LINC00609, MBIP, AL132857.1, SFTA3, RNU6-886P, CLEC14A, ENSG00000258536, ENSG00000258622, AL049870.3, AL121809.2, FKBP3, AL110505.1, ENSG00000258568,
ENSG00000278009, ENSG00000259155, MIR6076, AL606834.2, ABHD12B, GNG2, ENSG00000261208, PTGER2, ENSG00000289424, TXNDC16, GPR137C, PSMC6, STYX, DDHD1-DT, BMP4, CGRRF1, SAMD4A, ENSG00000285774, LGALS3, DLGAP5, ENSG00000258469, LOC101927690, AL161757.3, CCDC198, SLC35F4,
ARMH4, ACTR10, ENSG00000258650, DACT1, CCDC175, RTN1, ENSG00000258556, AL049874.3, SIX4, ENSG00000258485, SYT16, ENSG00000259093, GPHB5, ENSG00000259160, ENSG00000289290, RAB15, AL139022.2, LOC100420096, MIR625, TMEM229B, PIGH, HMGB1P34, RN7SL706P, ENSG00000258623, AL391262.1,
EXD2, GALNT16, AL359317.1, ENSG00000280073, SMOC1, SLC8A3, RNU2-51P, PCNX1, AC004825.2, AC004825.3, AC004817.2, LOC124903342, RGS6, ENSG00000252839, ENSG00000258376, ENSG00000133961, AC005280.1, AC005225.1, ACOT1, HEATR4, ACOT2, AC005225.2, AC005480.1, RN7SL530P, ENSG00000258769,
LOC100419503, FCF1, AREL1, DLST, RPS6KL1, ENSG00000242488, ENSG00000258876, IFT43, GPATCH2L, AC016526.4, ESRRB, ENSG00000258402, RN7SKP17, AF111169.2, LINC01629, AC007686.4, ZDHHC22, AC007375.3, ENSG00000201384, NGB, TMED8, ISM2, ENSG00000258917, ENSG00000258452, GTF2A1,
GTF2A1-AS1, AL359237.1, ENSG00000259096, GALC, KCNK10, RNU4-22P, EML5, AL121768.1, ENSG00000258752, FOXN3-AS1, ENSG00000258935, TC2N, AL133240.1, SLC24A4, ITPK1, COX8C, ENSG00000277826, PRIMA1, AL132642.1, SERPINA11, SERPINA3, ENSG00000285205, MIR3173, CLMN, LINC02292,
GLRX5, SNHG10, SCARNA13, ENSG00000259084, ENSG00000275033, ENSG00000258793, RPL23AP10, LOC105370645, RN7SL714P, RPL3P4, ENSG00000234648, CCDC85C, AL160313.1, HHIPL1, RN7SL523P, WARS1, WDR25, AL163974.1, AL132711.1, ENSG00000275161, ENSG00000275134, SNORD114-1, SNORD114-2, SNORD114-5, SNORD114-6,
SNORD114-14, SNORD114-16, SNORD114-15, MIR655, ENSG00000259013, MOK, LINC02323, AMN, EXOC3L4, GCSHP2, RAP2CP1, RPL17P4, ENSG00000291313, MARK3, CKB, RNU7-160P, PPP1R13B, PPP1R13B-DT, TDRD9, RD3L, LINC02691, ENSG00000213159, TMEM179, AL583722.3, AHNAK2,
NUDT14, ENSG00000257622, ENSG00000279495, MTA1-DT, ELK2AP, IGHG1, IGHD1-14, IGHD5-5, ENSG00000254279, IGHV1-3, IGHVIII-5-2, IGHV3-13, IGHV1-24, IGHV2-26, IGHV3-30, IGHV3-33, IGHV4-34, ENSG00000253465, IGHV3-53, IGHV3-63, IGHV3-66, IGHV1-67, IGHV3-73, IGHV5-78, MIR5195,
IGHV7-81, IGHV1OR15-9, ENSG00000259337, MIR4508, AC087463.2, ENSG00000214265, SNURF, MIR4715, GABRA5, RNA5SP391, ENSG00000270301, AC107980.1, ENTREP2, ENSG00000259300, AC022613.3, WHAMMP4, ENSG00000261628, TRPM1, LINC03034, OTUD7A, ARHGAP11A, ENSG00000262728, ARHGAP11A-SCG5, LOC105370759, ENSG00000243094,
EMC7, PGBD4, KATNBL1, EMC4, AC079203.2, ACTG1P15, GOLGA8A, ENSG00000261559, ACTC1, ZNF770, ENSG00000259592, MIR4510, ENSG00000288808, TMCO5A, ENSG00000259269, ENSG00000278621, BUB1B, ENSG00000137843, ANKRD63, DISP2, ENSG00000289148, AC013356.3, CHST14, CCDC32, SPINT1,
SPINT1-AS1, ENSG00000251161, DLL4, AC020661.2, CYCSP2, ITPKA, LTK, PLA2G4B, STARD9, ENSG00000260282, TMEM62, RNU6-354P, SERINC4, HYPK, FRMD5, SPG11, RNU1-119P, SORD2P, TERB2, ENSG00000259354, ENSG00000287439, SLC12A1, MYEF2, CTXN2, DUT,
DUT-AS1, AC084757.4, CEP152, ENSG00000259700, SHC4, EID1, RN7SL577P, MIR4716, AHCYP7, TIPE3, TMOD2, AC026770.1, ENSG00000259632, AC023906.2, BCL2L10, GNB5, ENSG00000259577, ENSG00000259301, UNC13C, ENSG00000261072, TEX9, AC090517.2, LINC00926, AC025271.3, AC090651.1,
ENSG00000240934, ADAM10, ENSG00000286897, RNF111, CCNB2, MIR2116, RNU4-80P, FAM81A, GTF2A2, AC037433.1, ENSG00000240163, ENSG00000273721, RORA, ENSG00000289547, ENSG00000291227, ENSG00000259498, RPS27L, APH1B, DAPK2, PPIB, RASL12, KBTBD13, IGDCC4, DIS3L, ENSG00000243404,
SNORD18C, SNORD18B, ENSG00000280554, SKOR1, CALML4, LOC105370873, ENSG00000289998, ANP32A, SPESP1, SPESP1-NOX5, EWSAT1, ENSG00000259191, ENSG00000259496, AC021818.1, ENSG00000235420, THAP10, NR2E3, ENSG00000243568, CELF6, ENSG00000273025, TMEM202, ENSG00000271072, BBS4, HIGD2B, HCN4,
ENSG00000261821, ENSG00000275527, CLK3, AC100835.1, MIR4513, SCAMP2, ENSG00000260483, ENSG00000260152, NIFKP4, SNUPN, ENSG00000260235, DNM1P49, ENSG00000259581, RCN2, ENSG00000278991, LOC105370906, ENSG00000280359, AC104758.2, TBC1D2B, AC090260.1, DNAJA4, DNAJA4-DT, SKIC8, AC090607.5, ENSG00000259413,
IREB2, HYKK, ENSG00000279373, CHRNB4, ADAMTS7, LOC390614, ENSG00000279235, RASGRF1-AS1, ST20-MTHFS, ENSG00000288604, CTXND1, LINC00927, ARNT2, AC023302.1, CEMIP, LOC128071545, CFAP161, STARD5, TMC3, ADAMTS7P1, ENSG00000290944, ENSG00000260836, ENSG00000228141, ENSG00000259315, SNHG21,
AC105339.6, AC024270.3, ADAMTSL3, TUBAP4, AC048382.6, PDE8A, ENSG00000291212, AC021739.5, ENSG00000259608, AGBL1-AS1, LINC00052, ENSG00000260123, RLBP1, ENSG00000279708, AC133637.2, MIR9-3, ENSG00000259273, ENSG00000259685, RN7SL736P, AC018946.1, CRTC3, SV2B, AC127520.1, ENSG00000253954, MCTP2,
NOP35P1, AC024337.2, MIR1469, AC024651.2, ENSG00000259320, AC015722.1, AC022523.1, IGF1R, PGPEP1L, SYNM, ENSG00000259475, LYSMD4, AC084855.1, ENSG00000259430, ENSG00000259205, LOC102723335, RNU6-181P, AC090907.3, SNRPA1, SNRPA1-DT, ENSG00000289271, RHBDF1, Z69666.1, HBM, HBQ1,
RGS11, PGAP6, DECR2, CAPN15, ENSG00000277142, ENSG00000261691, PIGQ, ENSG00000282907, FBXL16, METRN, AL023882.1, LMF1-AS1, CACNA1H, AL031714.1, BAIAP3, ENSG00000279930, MIR3177, AC005606.2, ZNF598, CASKIN1, PGP, DNASE1L2, CCNF, ENSG00000279520, PDPK1,
SRRM2, KREMEN2, ENSG00000289281, CLDN6, LOC100128770, OR1F1, OR2C1, AC004494.1, SLX4, ADCY9, ENSG00000288935, GLIS2-AS1, VASN, DNAJA3, ENSG00000275515, NUDT16L1, SEPTIN12, SMIM22, ALG1, NAGPA, C16orf89, ENSG00000261319, LOC105371079, CIITA, AC133065.1,
ENSG00000263179, AC009121.4, LOC105371083, ENSG00000262703, TNFRSF17, ENSG00000241932, MIR193B, AC138932.5, MPV17L, ENSG00000261130, MYH11, CEP20, ABCC1, ARL6IP1, ENSG00000260342, SMG1, ENSG00000260352, AC099518.6, TMC5, SALL4P3, LOC646828, PDZD9, CDR2, CDR2-DT, SMG1P1
